Organism: Mus musculus
Source: DoRothEA, low-confidence levels D and E
Confidence scale: A (highest, curated) to E (lowest, predicted from motifs or co-expression)

Confidence E, positive mode of regulation (435):
1700010I14Rik, 2700049A03Rik, 5430401F13Rik, Ablim3, Acbd6, Acss1, Actrt3, Adamts16, Adamts19, Adgb, Adgre5, Adgrf4, Adgrl2, Adgrv1, Agmo, Aim2, Ajuba, Akap13, Anapc4, Angel2, Ankef1, Ankhd1, Ankrd13a, Ankrd28, Ankrd42,
Aoah, Apcs, Arcn1, Arf4, Arl4a, Arnt, Atp8a2, Bend5, Bpifb1, Btbd10, Btbd7, C1qtnf9, C2cd2, Cacna2d3, Cald1, Casp14, Ccdc141, Ccdc150, Ccdc66, Ccl21a, Ccl21b, Ccl21c, Ccl21d, Ccpg1, Cd34,
Cd84, Cdc42bpa, Cdc42ep5, Cdh1, Cdh12, Cdh17, Cdk18, Cdk5rap2, Cenps, Cep192, Cfhr1, Chaf1a, Chek2, Chic1, Chmp3, Chp1, Chst10, Clasp2, Cldn11, Cldn5, Clec10a, Clic5, Cmklr2, Cmtm7, Cnep1r1,
Cnnm1, Cntn6, Col17a1, Col1a2, Col28a1, Col4a5, Col5a1, Col6a3, Col8a1, Cop1, Coxfa4l2, Crem, Csrp1, Cxcl9, Dars1, Dcaf15, Ddi1, Ddx42, Ddx52, Ddx60, Depdc5, Dhx32, Dhx38, Diaph3, Dlg1,
Dlg2, Dmd, Dmtf1, Dmtf1l, Dnajb4, Dnajc13, Dnajc16, Dnm2, Dock4, Dop1a, Dtna, Dtx1, Dtx3, Dus4l, Dync2h1, Ect2l, Eeig2, Efcc1, Eif4a3, Eif4a3l1, Eif4a3l2, Emsy, Emx2, Enpp2, Epm2a,
Eqtn, Esr1, Etv1, Evi5, Exd1, Fam13c, Fam171a1, Fam193b, Fam43b, Fbln2, Fbxo47, Ferd3l, Fgd3, Fgf1, Fgf7, Fhl1, Fibcd1, Flnc, Flt4, Fpr-rs3, Fpr-rs4, Fpr-rs6, Fpr-rs7, Fras1, Frrs1l,
Fryl, Fsaf1, Fscn1, Fxyd6, Fzd10, Gad2, Gcfc2, Ghr, Gigyf2, Glis1, Glul, Gmfg, Gp2, Gpcpd1, Gpm6a, Gpr12, Gpr87, Greb1, Gss, Gtf2h2, Gtpbp8, Hadhb, Hdac10, Hgf, Hic1,
Hif1a, Hlx, Hmcn2, Hmg20a, Hmgcr, Hoxa3, Hoxa4, Hoxb3, Hoxd10, Hoxd8, Hsd11b1, Ift38, Igf2, Ighmbp2, Iho1, Immt, Irak2, Itga6, Itih5, Kbtbd11, Kdm5a, Klf5, Klhl14, Klhl4, Kpna2,
Krr1, Larp4, Las1l, Lats1, Liat1, Lmntd1, Lmo2, Lrba, Lrrc31, Lrrc37a, Luzp1, Ly6e, Macc1, Macf1, Macrod2, Map1b, Map1s, Map2, Map3k5, Mapk10, Maskbp3, Mat1a, Meox1, Meox2, Mfsd1,
Mgl2, Mid1, Mmut, Mon1a, Morn1, Mpdz, Mroh1, Mrps22, Mrps5, Mtif3, Mtss1, Nab1, Nabp2, Nagk, Nbea, Ncln, Ndufb8, Nedd1, Nell2, Nf1, Nfatc4, Nfia, Nol11, Nptxr, Nr2f2,
Nrn1, Nrxn1, Nt5c1b, Ntn4, Nts, Or10h28, Or56b34, Or56b35, Or8h10, Or8h7, Or8h8, Or8h9, Palld, Papln, Paqr7, Pax6, Pdc, Pde2a, Pde4d, Pdia4, Peak1, Peg3, Pfkfb1, Phtf2, Phyhipl,
Piezo2, Pigt, Pik3c2a, Pln, Poli, Ppara, Ppfia2, Ppil1, Ppp1r12a, Ppp4r3b, Prkag2, Prkch, Prkg1, Prpsap2, Prr30, Prr5, Prss45, Prss50, Ptp4a2, Ptprz1, Qrfpr, Qrfprl, Rab1a, Rab3il1, Rab9b,
Rabgap1l, Rad17, Rad51ap1, Rai14, Rars1, Rassf1, Rbbp8, Rbks, Rbpms, Reln, Rep15, Rergl, Rims2, Rnf103, Rnf128, Rnf145, Rnf19a, Rnf38, Robo1, Rorb, Rprm, Rpusd4, Rrm2, Rtn1, Rxfp1,
Rxylt1, Samd11, Samsn1, Sav1, Sbsn, Sec31b, Sec63, Senp6, Sephs1, Serpinb7, Serpinb9, Serpinb9b, Serpinb9c, Serpinb9d, Serpinb9e, Serpinb9f, Serpinb9g, Serpinb9h, Serpini2, Sestd1, Sfi1, Sgip1, Sh2d1b1, Sh2d1b2, Sh3d19,
Shprh, Slc16a4, Slc17a2, Slc18b1, Slc1a4, Slc25a19, Slc9b2, Smad7, Smarca4, Sncg, Sp9, Spag17, Spata7, Specc1, Specc1l, Spink7, St3gal3, Stam, Stambp, Steap2, Stk39, Strip2, Sun3, Syap1, Syk,
Sytl3, Tafa1, Tas2r120, Tas2r136, Tbc1d16, Tbx1, Tbx6, Tdrd7, Tfdp2, Timp4, Tipin, Tjp2, Tll1, Tmc1, Tmem109, Tmem182, Tmem60, Tmem68, Tmem87a, Tmpo, Tmub2, Tnpo1, Tnrc6a, Trim24, Trim38,
Trim7, Triml2, Trmt11, Tshz1, Tshz2, Tstd2, Ttc39c, Ubtf, Ucn3, Unc80, Usp14, Usp3, Usp54, Utp25, Vps8, Vwa3b, Vwa7, Wnt16, Wnt6, Wrn, Zbtb40, Zbtb8a, Zbtb8b, Zcchc2, Zdhhc14,
Zfc3h1, Zfp385c, Zfp462, Zfp592, Zfp641, Zfp74, Zfp791, Znrf3, Zswim2, Zzz3

Transcription factor: Hoxd9 (homeobox D9)
